nitric oxide transport
Bos taurus, Gene Ontology annotations

The directed movement of nitric oxide, nitrogen monoxide, into, out of or within a cell, or between cells, by means of some agent such as a transporter or pore.

Identifier: GO:0030185
Parent terms: is a nitrogen compound transport
Aspect: biological process
Evidence codes: IEA electronic annotation; ISS sequence or structural similarity

Genes annotated directly (3):
- A0AAF6YHR7: involved in, IEA
- AQP1 (aquaporin 1): involved in, ISS
- EDN1 (endothelin 1): involved in, IEA
